# Calu-6

Organism: Homo sapiens
Source: Enrichr library DepMap WG CRISPR Screens Broad CellLines 2019
Set type: genes whose CRISPR knockout reduces the fitness of a cancer cell line
Resource: https://depmap.org/

Genes (352):
ATP5PF EP300 UBE2O BLTP2 MYB CHLSN SMAGP EDEM2 BIRC2 SEPHS1 ATP5F1A LLPH DROSHA LIN52 CENPP PPHLN1 CEP97 RAF1 MTRNR2L1 TUBA3C RBM33 SNRPA VPS72 PCED1B BRIP1
MRPS28 RPS10 TSLIG1 DNAJA1 PCDHA4 GATA3 DMRTA2 RFFL KRTAP15-1 APC TUBD1 FUBP1 MAEA EIF3J EIF2AK4 USH1G C16orf86 KRAS CLK2 PIP5K1A CHTF18 PLEKHN1 MT2A MINDY2 PAICS
KEAP1 ANKRD11 GLUL OXA1L ZNF24 GNG13 ATXN10 ATP5MC1 PRODH HJV NDUFS3 CTAGE1 VDAC1 BCL2L2 ABCG1 H3-5 LTB4R2 SIVA1 NCOA5 H3-3B DDX39B MOK FOXR1 TWF1 COX19
DLST UMPS MRPL51 PPME1 CS ESPN RGS2 HOXB5 JHY FLII TNS3 KIF20A CCDC78 RBSN RAB10 PFDN4 METTL23 CEP55 RBX1 DGCR8 WASHC3 DTX2 NIPBL DCAF6 SAP130
MAPRE1 TMEM127 TREML2 PRSS50 RPL22L1 AAAS ATMIN CDCA3 ST20 INO80B RIPK3 ZNF133 VCPIP1 NDUFAF7 ASB6 H2BC18 CFB ACTR5 TPBGL C17orf58 KRTAP5-9 MPZL1 FSAF1 MED31 KIAA1143
PRAMEF5 DHX38 AK4 GTF2I CTU1 FH BRD1 DDN CDK4 PALB2 API5 RC3H1 INO80E LAMTOR1 ELP4 PIAS1 ST13 SMARCA4 IRX3 OSBP KMT2D MAD2L1BP CHTOP H2BC10 KHDC4
LINC02875 TBP ESCO2 CUL7 RNF31 TEPSIN NAGLU UBE2Z ACD MIB1 ALKBH8 CENPL SHLD1 RXRA USP6 SLX9 TIGD1 H2BC21 FDX1 FBXO21 BMPR1A RPP25 ARL8B CYB5R4 ITGB5
SHOC2 TRIP13 TPM4 WSB2 VPS16 VPS45 TULP1 SMARCC1 TIPRL SP1 TBC1D29P GABPB1 PGPEP1 CTC1 PTMA OR2A1 LTBP3 SP2 GTF2F1 EPSTI1 IRS2 TEFM ZC3H11A BTF3 SLC35G6
SUDS3 ZNF469 RIF1 UCHL5 EAPP PDHB ASNS UBFD1 SLC38A2 ZC3HC1 NFYA HSPA8 CSH2 USP4 PCNX3 COCH SLC1A5 ATP5MG ZNF169 LCMT1 TGFBRAP1 FRG2C PRCC CCP110 SLC25A19
CPAP SLC25A22 UQCC2 NDUFA9 PI4KB AGO2 UBE2K XYLT2 LAP3 ELMO2 ANKS6 GTF3C3 OST4 KMT2B SGPP1 SREK1 SCNM1 MPC2 UBE2T ITGAV PSME2 SLBP TRAF2 DCAF15 PDCD6IP
OPA1 NME2 VPS39 VPS8 NPM3 KIF18B USP17L5 SLC4A5 SLAMF9 UPF3A MED27 PDCL3 SPDYE1 LDB1 FBXO28 RAB7A GON4L ASH2L BRD8 CYFIP1 OGDH DYRK1A MED24 STN1 KIF22
FAAP20 TLCD1 CAMLG FOXL2 ASS1 CEPT1 IMPDH1 CEP68 ZNF506 YWHAZ MYG1 SET CASC3 TAF12 ALG12 RNF115 IGF2BP3 KIF2C KIF15 CCNF RAC3 ATP2B1 RSAD1 RPL22 BBLN
ZNF638 FAAP100 TPTE2 HHEX CDK5RAP2 RRAGA DPF2 PRKAR1A ACOT12 MTMR3 YJEFN3 PCNT SERF2 LIAS MSL1 H2BC15 CSDE1 HAPLN2 ADAR DIDO1 CLCC1 CRAMP1 MDH2 AXIN1 LYSMD1
CAND1 PPIAL4D COA5 TRIP12 ALG8 DLD MCRS1 ATP5PB MEX3A PEF1 PDS5A CEP152 OGFR IRF2BPL ATP6V0D1 C1orf74 ATP5PO CWC25 USP18 RFC1 CYB561 TFPT TRIT1 CDK12 ABT1
DDX19B MYL9
